# cell migration in hindbrain (GO:0021535)

Organism: Homo sapiens
Source: miEAA, GO Annotations indirect mature

microRNAs (55):
- hsa-let-7a-5p
- hsa-let-7b-5p
- hsa-let-7c-5p
- hsa-let-7d-5p
- hsa-let-7e-5p
- hsa-let-7f-5p
- hsa-let-7g-5p
- hsa-let-7i-5p
- hsa-miR-125a-5p
- hsa-miR-125b-5p
- hsa-miR-1271-3p
- hsa-miR-138-5p
- hsa-miR-1468-3p
- hsa-miR-16-5p
- hsa-miR-1914-5p
- hsa-miR-193b-3p
- hsa-miR-19a-3p
- hsa-miR-19b-3p
- hsa-miR-202-3p
- hsa-miR-214-5p
- hsa-miR-25-3p
- hsa-miR-28-5p
- hsa-miR-3139
- hsa-miR-329-3p
- hsa-miR-345-3p
- hsa-miR-362-3p
- hsa-miR-3941
- hsa-miR-4319
- hsa-miR-4458
- hsa-miR-4500
- hsa-miR-4633-3p
- hsa-miR-4643
- hsa-miR-4732-3p
- hsa-miR-4789-3p
- hsa-miR-544b
- hsa-miR-548aj-5p
- hsa-miR-548aw
- hsa-miR-548f-5p
- hsa-miR-548g-5p
- hsa-miR-548n
- hsa-miR-548q
- hsa-miR-548x-5p
- hsa-miR-550a-3-5p
- hsa-miR-550a-5p
- hsa-miR-603
- hsa-miR-6500-5p
- hsa-miR-6514-3p
- hsa-miR-670-5p
- hsa-miR-6811-3p
- hsa-miR-6834-3p
- hsa-miR-708-5p
- hsa-miR-7162-3p
- hsa-miR-8064
- hsa-miR-8485
- hsa-miR-98-5p
